Organism: Homo sapiens
Source: ChEA3 tissue library, muscle
Content: genes co-expressed with the factor in samples of this tissue

Co-expressed genes (300):
RAD17 CCDC110 ZBTB6 PLEKHF2 CHMP2B EMC2 RPAP3 PPID MRPS35 COPS2 CEP20 ARL14EP UFL1 LYRM2 MED7 C18ORF21 ZCCHC10 MBD4 EBAG9 SLC25A46 ABRAXAS2 SMIM30 AIMP1 ASNSD1 ARMC1
SMIM10L1 RMP64 OTUD6B ASF1A MMUT BRCC3 RWDD4 GTPBP8 NKIRAS1 CUL2 FAM114A2 THAP1 FASTKD3 ETFRF1 PPP2R3C TRMT10C PTER NADK2 MED21 MOB4 LYSET BMI1 COA5 TTC1 SNX4
ATG5 MMADHC GTF2F2 PSMC6 LAMTOR3 DUS4L RDH14 TRAPPC13 OXR1 POLR2M BIVM ATF1 WDR53 MRPL44 POLR3F THNSL1 ZNF502 NKAPD1 CBR4 COPS4 PEX12 NUDT12 TSLIG2 MRPS10 RBM18
RIOK3 CAPZA2 MYNN SNRNP27 ZNF271P YEATS4 YME1L1 TTF1 GON7 PLAA IER3IP1 LACTB ZSCAN26 LACTB2 PCMT1 CCDC25 NDUFAF7 SNRNP48 MRPL1 OSGEPL1 LRIF1 SYF2 GNPDA2 PLGRKT DNAJC19
OCIAD1 ZNF658B ZBTB14 CDADC1 TIMMDC1 COPS8 CCDC126 NDUFA5 TSN RNF14 MKKS ACTR6 CISD1 RABL3 PSME3IP1 OXSM ZNF30 SBDS ACBD5 MICU2 RWDD1 TTC32 LMBRD1 ALKBH1 SYPL1
NDUFAF4 TCAIM C1D MTIF3 SMIM13 TCEAL1 MRPL50 MBLAC2 KRR1 NEDD1 MTRES1 DNAAF2 MOCS2 CGRRF1 TMEM186 CDC37L1 TRMT13 PEX3 MRPL39 SDHD PMPCB MRFAP1L1 DNAJC28 PET117 COX11
AMZ2 TFB2M SDAD1P1 TMEM126A RMDN1 MIS12 ALKBH8 GHITM SUCLG2 PYROXD1 ABHD10 ZCWPW2 AGGF1 SLAIN2 ZFAND6 EIF2A PAIP1 CCDC121 MRPL45 ZCRB1 OSER1 MTERF3 TMEM242 MCEE BCAP29
PNPLA8 SDHAF3 ZNF770 RDX EIF5 SMIM20 COMMD3 UMAD1 ZBTB26 DDX1 NUFIP1 KBTBD3 UFSP2 FAM174A THAP2 AKAP7 ARV1 RWDD2B BORCS7 VPS37A TAF7 RRM2B NCK1 TRMT1L DNAJC12
C2orf69 FUNDC1 KRCC1 SUCLA2 GPN3 CIAO2A WDSUB1 CCDC43 KBTBD7 MRPS27 RCHY1 TADA1 WBP4 PDIK1L NAA30 SCCPDH RPF2 PPCS HCCS TPRKB ZNF25 GIN1 MSANTD4 HACL1 PSMC2
ATP6V1E2 UQCC6 GUF1 NKAPL RP11-835E18.4 CEP63 SPAST NMRK1 NT5DC1 PRDX3 MRPS31 FASTKD5 C5orf22 PRKAB2 COQ3 SHOC2 FASTKD2 RWDD3 DNAJC21 TSG101 VBP1 CHURC1 ZNF182 RAB6A OARD1
ZNF184 GNPAT ANKMY2 TRAPPC6B UCHL5 SH3BGR SIRAL1 KGD4 KIAA1143 STRADB TANK NDUFB5 PPP6C LYSMD3 RIDA MTMR6 SCP2 ARL8B CRBN ZNF830 GTF2A1 MRPL33 EIF2S1 UBE2B DLD
IGIP LZIC LYPLA1 STAU2 RNF11 IBTK DECR1 CCDC28A ISCA1 MAIP1 TMEM126B RAB10 CBLL1 UBE2D1 STYX CCDC59 TSNAX C11orf71 THAP5 TIPRL RNF141 CUL5 COA6 ECHDC1 MRM2

Transcription factor: TIGD7 (tigger transposable element derived 7)
